Organism: Mus musculus
Source: DIANA-TarBase v9

Targets supported by HITS-CLIP (1):
Dnmbp

microRNA: mmu-miR-669l-3p
